# hereditary coproporphyria pathway

Organism: Rattus norvegicus
Source: Rat Genome Database Pathway Ontology annotations
Evidence codes: ISO sequence orthology

An autosomal dominant liver porphyria due to deficiency in the coproporphyrinogen oxidase gene.

Genes annotated directly: ISO from SMPDB (14):
- Gusb (glucuronidase, beta)
- Fech (ferrochelatase)
- Cox10 (cytochrome c oxidase assembly factor heme A:farnesyltransferase COX10)
- Uros (uroporphyrinogen III synthase)
- Cox15 (cytochrome c oxidase assembly factor COX15)
- Hmbs (hydroxymethylbilane synthase)
- Ppox (protoporphyrinogen oxidase)
- Blvra (biliverdin reductase A)
- Hmox1 (heme oxygenase 1)
- Cpox (coproporphyrinogen oxidase)
- Alad (aminolevulinate dehydratase)
- Ftmt (ferritin mitochondrial)
- Urod (uroporphyrinogen decarboxylase)
- Alas1 (5'-aminolevulinate synthase 1)

Identifier: PW:0001981
Synonyms: coproporphyrinogen oxidase deficiency pathway; hereditary coproporphyria disease pathway; hereditary coproporphyria porphyria pathway
Parent terms: is a hepatic porphyria pathway
